Pasteurellaceae Infections
Homo sapiens, Rat Genome Database disease ontology annotations

Infections with bacteria of the family PASTEURELLACEAE.

Identifier: DOID:9008746
Synonyms: Pasteurellaceae Infection
Parent terms: is a Gram-Negative Bacterial Infections
Child terms with annotated genes: pasteurellosis (1); Haemophilus Infections (16); Actinobacillus Infections (2)
Evidence codes: EXP inferred from experiment

Genes annotated directly (3):
- CP (ceruloplasmin): EXP from CTD PMID:16755360
- CRP (C-reactive protein): EXP from CTD PMID:16755360
- HP (haptoglobin): EXP from CTD PMID:16755360

Further genes annotated to more specific terms (18):
CD163, CXCL1, DEFB1, FCGR2A, HLA-B, IL17A, IL17F, IL6, IRAK3, LCN2, MBL2, MIR21, MUC5AC, MUC5B, MUCL3, PTPN11, STING1, TAP2
